Organism: Homo sapiens
Source: Enrichr library DisGeNET
Set type: genes associated with a disease
Resource: https://www.disgenet.org

Genes (12):
CHST3, DLX4, DPH1, FIG4, HECW2, HERC1, LMNA, MEIS2, TBCD, TRPS1, VAC14, ZMPSTE24

Gene set: Sparse eyebrow
